Relations of Homo sapiens DDA1 in MSigDB transcription factor motif sets, through Pathway Commons

DDA1 has its expression controlled by LEF1; MAZ; PAX4; SP1; STAT1.